microRNA set: regulation of multivesicular body size (GO:0010796)
Species: Mus musculus
Database: miEAA, GO Annotations indirect mature

microRNAs (1):
mmu-miR-124-3p
